ZNF774 (Homo sapiens): relations recorded in curated interaction databases

ZNF774 interacts with ATXN10 (IntAct) [PMID 32814053]; BACH2 (IntAct/BioGRID) [PMID 32296183]; BEGAIN (IntAct/BioGRID) [PMID 25416956, 32296183]; BLK (IntAct/BioGRID) [PMID 32296183]; BOLA2 (BioGRID) [PMID 32296183]; BOLA2B (BioGRID) [PMID 32296183]; BYSL (IntAct) [PMID 32296183]; CABP2 (IntAct/BioGRID) [PMID 32296183]; CALCOCO2 (IntAct/BioGRID) [PMID 32296183]; CARD9 (IntAct/BioGRID) [PMID 32296183]; CATSPER1 (IntAct/BioGRID) [PMID 32296183]; CCDC102B (IntAct/BioGRID) [PMID 32296183]; CCDC136 (BioGRID) [PMID 32296183]; CCDC6 (IntAct/BioGRID) [PMID 32296183]; CCHCR1 (IntAct/BioGRID) [PMID 32296183]; CDK18 (IntAct/BioGRID) [PMID 32296183]; CDKN2D (IntAct/BioGRID) [PMID 32296183]; CEP63 (IntAct/BioGRID) [PMID 32296183]; CIB3 (IntAct/BioGRID) [PMID 32296183]; COL8A1 (IntAct/BioGRID) [PMID 32296183]; CPNE7 (IntAct/BioGRID) [PMID 32296183]; DTX2 (IntAct/BioGRID) [PMID 32296183]; DVL3 (IntAct/BioGRID) [PMID 32296183]; EFEMP2 (IntAct/BioGRID) [PMID 32296183]; EMD (IntAct/BioGRID) [PMID 32296183].
ZNF774 interacts with ENKD1 (IntAct) [PMID 32296183]; FAM124B (IntAct/BioGRID) [PMID 32296183]; FANCL (IntAct) [PMID 32296183]; FSD2 (IntAct/BioGRID) [PMID 32296183]; GABARAPL2 (IntAct/BioGRID) [PMID 32296183]; GEM (IntAct/BioGRID) [PMID 32296183]; GFAP (IntAct/BioGRID) [PMID 32296183, 32814053]; GLRX3 (IntAct/BioGRID) [PMID 32296183]; GOLGA1 (IntAct/BioGRID) [PMID 32296183]; GOLGA2 (IntAct/BioGRID) [PMID 25416956, 31515488, 32296183]; GRN (IntAct) [PMID 32814053]; GTPBP3 (IntAct/BioGRID) [PMID 32296183]; GYS1 (IntAct/BioGRID) [PMID 32296183]; GZMM (IntAct/BioGRID) [PMID 32296183]; HOXA1 (IntAct/BioGRID) [PMID 32296183]; HOXB5 (IntAct/BioGRID) [PMID 32296183]; HSF2BP (IntAct/BioGRID) [PMID 32296183]; IL16 (IntAct/BioGRID) [PMID 32296183]; IPO8 (IntAct/BioGRID) [PMID 32296183]; JPH3 (IntAct) [PMID 32814053]; KANK2 (IntAct/BioGRID) [PMID 32296183]; KIFC3 (IntAct/BioGRID) [PMID 32296183]; KRTAP10-6 (IntAct/BioGRID) [PMID 32296183]; KRTAP10-7 (IntAct/BioGRID) [PMID 32296183]; KRTAP10-9 (IntAct/BioGRID) [PMID 32296183].
ZNF774 interacts with KRTAP4-5 (IntAct/BioGRID) [PMID 32296183]; LDOC1 (IntAct/BioGRID) [PMID 25416956, 31515488]; LONRF1 (IntAct/BioGRID) [PMID 32296183]; MAGOHB (IntAct/BioGRID) [PMID 32296183]; MID2 (IntAct/BioGRID) [PMID 21516116, 31515488, 32296183]; MISP (IntAct) [PMID 32296183]; MLH1 (IntAct/BioGRID) [PMID 32296183]; MTUS2 (IntAct/BioGRID) [PMID 32296183]; MYO15B (BioGRID) [PMID 32296183]; NDOR1 (IntAct/BioGRID) [PMID 32296183]; NEK6 (IntAct/BioGRID) [PMID 32296183]; NID2 (BioGRID) [PMID 32296183]; PIBF1 (BioGRID) [PMID 32296183]; PICK1 (IntAct/BioGRID) [PMID 32296183]; PRPF31 (IntAct/BioGRID) [PMID 32296183]; PSMB1 (IntAct/BioGRID) [PMID 32296183]; RABEP1 (IntAct/BioGRID) [PMID 32296183]; RAD51D (IntAct/BioGRID) [PMID 32296183]; RBM11 (IntAct/BioGRID) [PMID 25416956]; SCNM1 (IntAct/BioGRID) [PMID 32296183]; SH2D4A (IntAct/BioGRID) [PMID 32296183]; SMAD3 (IntAct/BioGRID) [PMID 32296183]; SPRED1 (IntAct) [PMID 32814053]; STK16 (IntAct/BioGRID) [PMID 32296183]; TRAF2 (IntAct/BioGRID) [PMID 32296183].
ZNF774 interacts with TSTD2 (IntAct/BioGRID) [PMID 32296183]; USP49 (IntAct/BioGRID) [PMID 32296183]; VWC2 (IntAct/BioGRID) [PMID 32296183]; WFS1 (IntAct) [PMID 32814053]; YJU2B (IntAct/BioGRID) [PMID 32296183]; ZNF165 (IntAct/BioGRID) [PMID 32296183]; ZNF417 (IntAct/BioGRID) [PMID 32296183]; ZNF48 (IntAct/BioGRID) [PMID 32296183]; ZNF526 (IntAct/BioGRID) [PMID 32296183]; ZNF572 (IntAct/BioGRID) [PMID 32296183]; ZNF587 (IntAct/BioGRID) [PMID 32296183].